GO term: adult locomotory behavior
Species: Danio rerio
Database: Gene Ontology annotations
Description: Locomotory behavior in a fully developed and mature organism.
Identifier: GO:0008344
Synonyms: adult locomotory behaviour
Parent terms: is a locomotory behavior; is a adult behavior
Aspect: biological process
Evidence codes: IMP mutant phenotype

Genes annotated directly (2):
- nomo (nodal modulator): acts upstream of or within, IMP PMID:38253686
- tdp1 (tyrosyl-DNA phosphodiesterase 1): involved in, IMP PMID:33514542
